# hemochromatosis type 5

Organism: Homo sapiens
Source: GenCC gene-disease validity submissions

Genes (1):
- FTH1 (ferritin heavy chain 1): limited (autosomal dominant, Ambry Genetics); limited (autosomal dominant, ClinGen) PMID:3192527 PMID:11389486; moderate (autosomal dominant, Genomics England PanelApp); limited (unknown, Labcorp Genetics (formerly Invitae)) PMID:600886 PMID:1226033; 2 more

Identifier: MONDO:0014225
